Candida Peptide N-myristoyltransferase (Candi NMT1)
Therapeutic Target Database, literature-reported target

Gene: Candi NMT1
Synonyms: Peptide N-myristoyltransferase; NMT1; NMT; Myristoyl-CoA:protein N-myristoyltransferase
Class: Acyltransferase
EC number: EC 2.3.1.97
Function: Adds a myristoyl group to the N-terminal glycine residue of certain cellular proteins. Substrate specificity requires an N- terminal glycine in the nascent polypeptide substrates. Ser is presentat position 5 in almost all known N-myristoyl proteins and Lys is commonly encountered at postion 6. Basic residues are preferred at positions 7 and 8.

Drugs by highest clinical status
Investigative: SC-58272 (inhibitor); (S-(2-oxo)pentadecyl-CoA) (inhibitor); Myristoyl-Coa (inhibitor)
